Organism: Mus musculus
Source: Alliance of Genome Resources disease annotations
Evidence codes: IEA electronic annotation; TAS traceable author statement

Associated genes (1):
- Sox9 (SRY (sex determining region Y)-box 9): implicated, TAS (Sox9<tm1.2Ksec>) PMID:36343245; TAS (Sox9<tm1Gsr>) PMID:18723011; TAS (Sox9<tm2Crm>) PMID:12414734; 3 more | implicated via orthology, IEA based on SOX9 (Hsa), sox9a (Dre)

Disease: campomelic dysplasia
An osteochondrodysplasia that has material basis in heterozygous mutation in the SOX9 gene on chromosome 17q24 and that is characterized by congenital shortness and bowing of long tubular bones, especially in the lower extremities, as well as by hypoplastic scapulae, narrow iliac wings, and nonmineralized thoracic pedicles.
Identifier: DOID:0050463
Synonyms: campomelic dwarfism; campomelic dysplasias; campomelic syndrome; campomelic syndromes; camptomelic dysplasia; CMD1
Parent terms: is a autosomal dominant disease; is a osteochondrodysplasia; is a Musculoskeletal Abnormalities
